GO0018216 peptidyl arginine methylation
Rattus norvegicus, miEAA, miRWalk GO mature

microRNAs (1):
- rno-miR-18a-5p
